Relations of Homo sapiens DARS2 in MSigDB transcription factor motif sets, through Pathway Commons

DARS2 has its expression controlled by ZEB1.